Relations of Homo sapiens ALPL in curated interaction databases, through Pathway Commons

ALPL interacts with ALOX5 (BioGRID) [PMID 26210919]; APLP1 (BIND) [PMID 15383276]; BARD1 (BIND) [PMID 15383276]; BAZ1B (BioGRID) [PMID 31753913]; BRD7 (BIND) [PMID 15383276]; CD177 (IntAct) [PMID 21193407]; CDC42 (BioGRID) [PMID 31871319]; CECR2 (BioGRID) [PMID 31753913]; EEF1A1 (BioGRID) [PMID 16014383]; EIF4A2 (IntAct) [PMID 17353931]; FBXO6 (BioGRID) [PMID 22268729]; FEZ1 (BIND) [PMID 15383276]; GADD45G (BIND) [PMID 15383276]; GIT1 (BIND) [PMID 15383276]; GPRASP2 (BIND) [PMID 15383276]; HAP1 (BIND) [PMID 15383276]; HDAC2 (BioGRID) [PMID 30737378]; HDAC6 (BioGRID) [PMID 35676659]; HTT (BIND) [PMID 15383276]; IMMT (BIND) [PMID 15383276]; ING5 (BIND) [PMID 15383276]; KAT5 (BIND) [PMID 15383276]; KAT7 (BIND) [PMID 15383276]; KBTBD7 (BIND) [PMID 15383276]; KPNA2 (BIND) [PMID 15383276].
ALPL interacts with L1TD1 (IntAct) [PMID 25702638]; LCOR (IntAct) [PMID 35914814]; LRIF1 (BIND) [PMID 15383276]; LUC7L2 (BIND) [PMID 15383276]; MAP3K14 (HPRD) [PMID 15208311]; NLRP12 (IntAct) [PMID 32226298]; RAC1 (BioGRID) [PMID 31871319]; RAC2 (BioGRID) [PMID 31871319]; RHOB (BioGRID) [PMID 31871319]; RHOC (BioGRID) [PMID 31871319]; RHOH (BioGRID) [PMID 31871319]; RND1 (BioGRID) [PMID 31871319]; SEC11C (IntAct/BioGRID) [PMID 28514442, 33961781]; SIK2 (BioGRID) [PMID 33947818]; SMAD9 (BIND) [PMID 15231748]; SPCS1 (BioGRID) [PMID 33961781]; SPCS2 (IntAct/BioGRID) [PMID 28514442, 33961781]; SRPK2 (BioGRID) [PMID 26167880]; TRAF2 (HPRD) [PMID 15208311]; TRAF3 (HPRD) [PMID 15208311]; VIM (BIND) [PMID 15383276]; VMP1 (IntAct/BioGRID) [PMID 30833792].